GO term: endodermal cell fate commitment
Species: Homo sapiens
Database: Gene Ontology annotations
Description: The cell differentiation process that results in commitment of a cell to become part of the endoderm.
Identifier: GO:0001711
Synonyms: endoderm cell fate commitment
Parent terms: is a cell fate commitment involved in formation of primary germ layer; part of endodermal cell differentiation
Child terms with annotated genes: endodermal cell fate specification (5)
Aspect: biological process
Evidence codes: IEA electronic annotation; ISS sequence or structural similarity

Genes annotated directly: involved in, ISS; IEA (5):
RTF1, CTR9, CDC73, LEO1, PAF1

Further genes annotated to more specific terms (5):
EOMES, POU5F1, SOX2, NANOG, SOX17
